Organism: Mus musculus
Source: Gene Ontology annotations
Aspect: cellular component
Evidence codes: IBA biological aspect of ancestor; IEA electronic annotation; ISO sequence orthology; ISS sequence or structural similarity

Genes annotated directly (6):
- Abraxas2: part of, ISS; ISO
- Babam1: part of, IEA; ISS; IBA; ISO
- Babam2: part of, IEA; ISS; ISO
- Brcc3 (BRCA1/BRCA2-containing complex, subunit 3): part of, IEA; ISS; IBA; ISO
- Brcc3dc (BRCA1/BRCA2-containing complex, subunit 3, domain containing): part of, IEA; ISS; IBA; ISO
- Shmt2 (serine hydroxymethyltransferase 2 (mitochondrial)): part of, IEA; ISO

GO term: BRISC complex
A protein complex that contains the FAM175B/ABRO1, BRCC3/BRCC36, BRE/BRCC45 and MERIT40/NBA1 proteins, and specifically cleaves K63-linked polyubiquitin chains.
Identifier: GO:0070552
Parent terms: is a nuclear protein-containing complex
